Organism: Homo sapiens
Source: GenCC gene-disease validity submissions

Genes (2):
- AMN (amnion associated transmembrane protein): strong (autosomal recessive, Labcorp Genetics (formerly Invitae)) PMID:261100 PMID:12590260
- CUBN (cubilin): definitive (autosomal recessive, Ambry Genetics); strong (autosomal recessive, Labcorp Genetics (formerly Invitae)) PMID:261100 PMID:10887099; definitive (autosomal recessive, Laboratory for Molecular Medicine)

Disease: Imerslund-Grasbeck syndrome type 1
Identifier: MONDO:0100156
